snRNA modification (GO:0040031)
Drosophila melanogaster, FlyEnrichr library GO Biological Process GeneRIF Predicted zscore

Set type: genes predicted for the term from their co-expression with genes already linked to it

Genes (12):
- BubR1 (Bub1-related kinase)
- Caf1-55 (Chromatin assembly factor 1, p55 subunit)
- Cap-D2 (CAP-D2 condensin subunit)
- Chro (Chromator)
- CoRest (CoRest)
- Dis3 (Dis3)
- Klp67A (Kinesin-like protein at 67A)
- Mcm2 (Minichromosome maintenance 2)
- PolG1 (DNA polymerase gamma subunit 1)
- polo (polo)
- Sym (Symplekin)
- Tudor-SN (Tudor staphylococcal nuclease)
